# CsqR iModulon

Organism: Escherichia coli K-12 MG1655
Source: iModulonDB, dataset precise815
Method: independent component analysis of an RNA expression compendium
Expression variance explained: 0.15%

Member genes:
- yfjJ (b2626): CP4-57 prophage; protein YfjJ [Function unknown]
- ompL (b3875): putative outer membrane porin L [Cell wall/membrane/envelope biogenesis]
- yihO (b3876): putative sulfoquinovose transporter [Carbohydrate transport and metabolism]
- yihP (b3877): putative 2,3-dihydroxypropane-1-sulfonate export protein [Carbohydrate transport and metabolism]
- yihQ (b3878): sulfoquinovosidase [Carbohydrate transport and metabolism]
- yihR (b3879): putative aldose 1-epimerase YihR [Carbohydrate transport and metabolism]
- yihS (b3880): sulfoquinovose isomerase [Carbohydrate transport and metabolism]
- yihT (b3881): 6-deoxy-6-sulfofructose-1-phosphate aldolase [Carbohydrate transport and metabolism]
- yihU (b3882): 3-sulfolactaldehyde reductase [Lipid transport and metabolism]
- yihV (b3883): 6-deoxy-6-sulfofructose kinase [Nucleotide transport and metabolism]
- csqR (b3884): putative DNA-binding transcriptional regulator YihW [Transcription]

Regulator: CsqR
Category: Carbon Metabolism
Overlap with the known regulon: precision 45%, recall 100%
